Gene list: Spinocerebellar ataxia type 2
Species: Homo sapiens
Database: Enrichr library Jensen DISEASES
Set type: genes associated with a disease
Resource: http://diseases.jensenlab.org/

Genes (19):
ATN1, ATXN2, ATXN2L, ATXN3, CACNG3, DDX6, EIF2S2, MEX3D, PABPC1, PAIP1, RBFOX1, RGS8, RP11-686G8, SEC61B, SH3GL2, SH3GL3, SRP14, TARDBP, TBP
